Gene set: Rhinitis
Species: Homo sapiens
Database: Enrichr library Jensen DISEASES
Set type: genes associated with a disease
Resource: http://diseases.jensenlab.org/

Genes (22):
ALB, ALOX5, CD40LG, CD63, CD79A, CD8A, CMA1, COPS7A, GKN2, IL1B, KNG1, MINDY3, MS4A2, NGF, NPL, NPS, PEDS1, RHNO1, SHPK, TAC1, TRPV1, VIP
